FAM49A
Homo sapiens, Harmonizome dataset Pathway Commons Protein-Protein Interactions

family with sequence similarity 49, member A.  (NCBI Entrez Gene Database, 81553)

Link: http://www.ncbi.nlm.nih.gov/gene/81553
Set type: interacting protein
Association: protein-protein associations from low-throughput or high-throughput protein-protein interaction data
Measurement: association by data aggregation

Genes (353):
BABAM2, EIF4A1, DCTN2, RPS6KA1, PSMC6, KTN1, PABPC3, QARS, MAPK1, MCM4, DNAJA2, SERPINH1, MYH9, NCSTN, PSMD6, HAT1, VARS1, SART3, SCCPDH, NUCLEOLIN, TRIP13, TUBB1, PSMD11, CNOT3, ACTG1,
PRKCD, GRK2, HSP90AA2P, NDUFS1, EXOC5, ATP1A4, KCTD12, PPP1CB, COPG1, STAT3, PRKACB, ACTN4, CAP1, PLOD1, RBBP4, WDR77, ARHGEF2, DYNC1LI2, OTULINL, PTK2B, DNM1L, TUBB4A, POLD1, PRMT1, HADHB,
SLC1A5, CARD9, ATP5F1B, PABPC1, RNH1, SLC3A2, ACTN3, DNAJA1, CPT1A, IPO5, PDCD6IP, UBA1, MCM2, SEC63, CANX, PLS3, ATL3, PRKAG1, LPCAT2, ATP1A3, M6PR, ACTG2, SLC25A24, AHCY, DHX15,
EIF3D, EFTUD2, PSMD12, PSMD3, DHCR24, OPLAH, SLC7A5, HSP90AA4P, PRKACA, PSMD13, PDIA6, PHGDH, NSF, PCBP1, HSP90AB1, PSMD7, TPP1, MCM6, CCT8, SLC25A12, ABCD1, PPP2R2A, XPO4, XPOT, KIF5A,
XPO7, HSP90AB4P, TARS1, DHX9, PSMC5, HEATR3, HNRNPR, OGDHL, COPB2, ATP2A2, CHI3L1, FDFT1, NOMO1, HSPA9, COPE, CLTC, TUBB3, ATXN10, AIMP1, COLGALT1, AP2B1, AP3B1, EIF3F, VPS35, LRPPRC,
AP1B1, IDH2, RNPEP, ELMO2, ALDH18A1, TUFM, DNM2, GMPS, DPYSL2, ACTN1, CCT3, SUN2, APEH, ATP2A1, DNM1, CAMK2D, PFKL, ATP2A3, ALDH2, HNRNPD, SCYL1, ATP6V1A, HARS1, ITGB2, IKBKG,
ARHGEF7, EIF4A2, PSMD2, DHCR7, HSP90B1, ADK, ATP1A1, PLAA, HSP90AB2P, CCT5, ARHGAP4, PPP1CC, TUBAL3, CNOT10, UBA7, XPO1, OGDH, PSMD1, GNAT3, EEF1G, GNAI3, PSMC3, PPP2CB, ATP1A2, CAPN2,
KLC1, PRR4, DNM3, WASHC5, XRCC6, GRK3, TIMM50, CCT7, LMAN2, PRMT5, LPCAT1, NEK9, PDHA1, PDHB, STXBP2, ALAD, SYNCRIP, DDB1, PAICS, GNAO1, CNOT11, ESYT2, SCAMP3, TMPO, NIBAN1,
ERLIN1, TNPO1, MYO1F, CYFIP1, GNA13, SCFD2, GNAL, HSPD1, PPP1CA, TRIM28, PCBP2, FAF2, LCP1, DDOST, CSTF3, GART, HNRNPH1, EIF3H, ACTN2, ESYT1, PSMC4, ILKAP, HNRNPM, USP15, COPG2,
PFKP, KIF5C, GFPT2, KHSRP, ERGIC3, CSE1L, CDC37, XRCC5, FAR1, KARS1, IKBKB, CAND1, AFG3L2, PPA2, DARS1, EEF1D, TRAP1, MARS1, CLGN, CARS1, MTA2, CAPZA1, ERLIN2, SMARCB1, PSMD14,
XRCC4, SQOR, UBE3C, CPSF6, RPLP0, ZWILCH, EIF4G3, FASN, IDH1, CUL4A, CCT2, ATP2B2, SLC25A13, DYNC1I2, EIF3B, BUB3, HSP90AA1, KPNB1, UQCRC2, ATAD3A, SURF4, PRKDC, EEF2, PPT1, IPO8,
SFXN3, SDHA, NONO, IARS1, ATG7, RARS1, MYO1E, RPS6KA3, IMPDH2, NCKAP1L, CTPS1, ATAD3C, PLS1, GALK1, COPA, TNPO2, NRDC, ACOT8, IMMT, EIF4G1, CYRIB, TUBB8, ATP2B4, GNAI2, LARS1,
CCT6A, SEC23B, CSDE1, ALDH1L2, BZW2, SF3A1, ATAD1, IPO7, PABPC4, NCAPG, TECR, CORO7, SERPINB8, DNAJC9, BAG6, COPB1, DLST, CAT, DOCK8, GFPT1, ATP2B3, ATP4A, VCP, HADHA, MOGS,
SRPRA, ATP2B1, RRM1, RPS6KA2, AGPAT5, CTPS2, VDAC2, PLIN3, GARS1, ACLY, IKBIP, ZMPSTE24, CUL4B, OLA1, IPO9, GNA12, LRRC8C, CKAP4, SH3BP1, AARS1, MSH2, CYFIP2, ATP6V1B2, KIF5B, GNAS,
LANCL1, FKBP8, ATP6V1H
